Organism: Homo sapiens
Source: ChEA3 tissue library, pancreas
Content: genes co-expressed with the factor in samples of this tissue

Co-expressed genes (300):
CDC26, PDCL3, UBE2V2, GET1, LSM1, COMMD8, HPF1, MKKS, TMEM230, FARS2, NDUFS4, THOC7, LSM6, ZCCHC10, MTRES1, ZNF830, UBE2L3, CWC27, RAB9A, SDHAF3, IMMP2L, TTC1, MRPS18C, FRG1, TXNL1,
MED7, RNF113A, TBPL1, RPL23A, STAG3L4, RIOK2, RPL26L1, MED30, MRPL47, KGD4, PIGF, AK6, KRT10-AS1, BRK1, STX8, ATG4C, GOLGA7, SNX3, SKP1, MRPS14, TOMM22, ASF1A, MRPL50, PHOSPHO2, CHMP5,
NSA2, TIMMDC1, COX7C, MPC1, TXNDC9, MTX2, TMEM70, NIPSNAP3A, HDDC2, OSER1, SNRPD3, C2orf76, MRPL18, LL22NC03-80A10.6, SUMO2, DECR1, SRI, NFU1, BUD31, GTF3C6, PPA2, KATNA1, PINX1, AUH, SS18L2,
NDUFA8, GTF3A, UBA52, GTPBP8, OXSM, PTRHD1, TEFM, SWI5, NDUFB5, MRPL40, MCTS1, COMMD1, SNRPB2, NDUFAF2, VCF2, LIPT1, TOMM6, SUPT4H1, CCDC126, ATF1, TM2D2, ABRACL, NOAZFP, MRPL32, IGBP1,
NCK1, MRPL1, TPRKB, MED4, SARNP, PSMG2, NSMCE2, CEP19, PLGRKT, PBDC1, OSTF1, RPS27A, MRPS9, MAIP1, COMMD10, TCEAL1, MOCS2, NDUFA6, RPS23, ZNF271P, C1D, RPL31, COX7A2L, LSM3, GPN1,
METTL23, MAGOHB, TRMT10C, TAF12, APOO, SUCLG1, TMEM11, MORN2, RIDA, UBE2F, UPRT, TMEM60, TIMM22, MPHOSPH6, NSL1, DPY30, POLR2K, CDKL3, MEA1, RFESD, POP4, ECHDC1, ZNG1B, COPS8, DPH5,
CRBN, GIN1, UBE2B, COQ3, SH3BGR, SMIM20, PPP2R3C, CCNH, BLOC1S5, RPL34, MRPL19, UXT, SFT2D1, POMP, PRPF18, DNAJC8, THG1L, UFSP2, SUB1, TSTD3P, DCTN6, SUMO1, MRPS33, ADPRM, IER3IP1,
RP11-80H18.3, MRPL13, TMA16, RPA3, PIN4, BET1, VDAC3, RTN4IP1, PSMA2, ATP6V0E1, PHAX, METTL5, SMIM11B, SNU13, RPA2, NT5DC1, SNX2, SPIN2B, CHAC2, GTF2E2, DNAJC19, FBXO4, PCMT1, CACYBP, DRG1,
LYRM1, PDCL, GNG10, MDH1, EXOSC3, SNRNP27, LZIC, UBE2N, SETD9, RP13-512J5.1, CISD2, TFB1M, NSUN3, PIP4P2, ARPC3, ATP5PB, NDUFB3, DLD, EEF1E1, TIMM9, EAF2, STMP1, RWDD1, RHEB, PSMG1,
PARK7, EIF3H, SHLD1, LSM5, ECI2, UQCRFS1, CETN2, SDF2, TMLHE, MCUB, GON7, COX6B1, MRPL22, CENPS, SLC25A17, C14orf119, JAGN1, ZMAT2, GTF2B, PDCD10, BLVRA, C18ORF21, LYSET, NIFK, ISOC1,
NUP35, RPL35A, XTBD1, NUDT2, DIMT1, VCF1, CDK5, LACTB2, NAMPTP1, SUCLA2, DPM1, BEX3, CCDC43, FBXO8, RPL17, TMEM128, BOLA3, SNX16, DPH3, SRP19, PPP1R7, RPL10P5, ANAPC10, DYNLT2B, TBCA,
FAIM, MRPL14, PPIL4, MRPS22, VRK2, TMEM14A, TOMM7, NGDN, CHCHD4, NIF3L1, SLBP, UCHL3, PET117, CCDC167, CNIH1, GGCT, MRPS31, LRRC75A, XPA, SNRPD1, ZFAND1, ENY2, NUDCD2, PAK1IP1, MED10

Transcription factor: THAP1 (THAP domain containing 1)
